Organism: Arabidopsis thaliana
Source: Gene Ontology annotations
Aspect: biological process
Evidence codes: IMP mutant phenotype; TAS traceable author statement

Genes annotated directly (3):
- NAC2 (NAC domain containing protein 2): acts upstream of or within, IMP PMID:19887540
- BIA1 (HXXXD-type acyl-transferase family protein): involved in, IMP PMID:22956280
- TT8 (basic helix-loop-helix (bHLH) DNA-binding superfamily protein): acts upstream of or within, TAS PMID:11041882

Further genes annotated to more specific terms (25):
- ACDO1 (Protein kinase superfamily protein)
- ANK6 (Ankyrin repeat family protein)
- ARF10 (auxin response factor 10)
- AT1G70000 (myb-like transcription factor family protein)
- BAN (NAD(P)-binding Rossmann-fold superfamily protein)
- COP1 (Transducin/WD40 repeat-like superfamily protein)
- CYP711A1 (cytochrome P450, family 711, subfamily A, polypeptide 1)
- GL3 (basic helix-loop-helix (bHLH) DNA-binding superfamily protein)
- GSTF12 (glutathione S-transferase phi 12)
- HCT (hydroxycinnamoyl-CoA shikimate/quinate hydroxycinnamoyl transferase)
- HY5 (Basic-leucine zipper (bZIP) transcription factor family protein)
- MYB11 (myb domain protein 11)
- MYB111 (myb domain protein 111)
- MYB113 (myb domain protein 113)
- MYB114 (myb domain protein 114)
- MYB12 (myb domain protein 12)
- MYB7 (myb domain protein 7)
- MYC2 (Basic helix-loop-helix (bHLH) DNA-binding family protein)
- PAP1
- PR5 (pathogenesis-related protein 5)
- RPN12a (regulatory particle non-ATPase 12A)
- SHW1 (short hypocotyl in white light1)
- TCP15 (TCP family transcription factor)
- TT4 (Chalcone and stilbene synthase family protein)
- XIP1 (Leucine-rich repeat transmembrane protein kinase family protein)

GO term: regulation of flavonoid biosynthetic process
Any process that modulates the frequency, rate or extent of the chemical reactions and pathways resulting in the formation of flavonoids.
Identifier: GO:0009962
Synonyms: regulation of flavonoid anabolism; regulation of flavonoid biosynthesis; regulation of flavonoid formation; regulation of flavonoid synthesis
Parent terms: is a regulation of biosynthetic process; is a regulation of primary metabolic process
Regulates: regulates flavonoid biosynthetic process
Child terms with annotated genes: positive regulation of flavonoid biosynthetic process (12); negative regulation of flavonoid biosynthetic process (1); regulation of anthocyanin biosynthetic process (15); regulation of flavonol biosynthetic process (5)
